# Norovirus Hu/Norwalk/10148/2009/VNM protein p48 (gene: POL)

Organism: Homo sapiens
Source: Enrichr library Virus-Host PPI P-HIPSTer 2020
Set type: human proteins that interact, or are predicted to interact, with a virus or viral protein
Resource: http://phipster.org/

Genes (46):
- ARHGEF11 (Rho guanine nucleotide exchange factor 11)
- ARHGEF4 (Rho guanine nucleotide exchange factor 4)
- ARRB2 (arrestin beta 2)
- BAG3 (BAG cochaperone 3)
- BRCA1 (BRCA1 DNA repair associated)
- CD8A (CD8 subunit alpha)
- CDK2 (cyclin dependent kinase 2)
- CTNNB1 (catenin beta 1)
- DAAM1 (dishevelled associated activator of morphogenesis 1)
- DIAPH1 (diaphanous related formin 1)
- EGFR (epidermal growth factor receptor)
- ELAVL1 (ELAV like RNA binding protein 1)
- ENAH (ENAH actin regulator)
- EP300 (EP300 lysine acetyltransferase)
- ESR1 (estrogen receptor 1)
- EVL (Enah/Vasp-like)
- EZR (ezrin)
- FASLG (Fas ligand)
- FBXO11 (F-box protein 11)
- FMNL1 (formin like 1)
- FN1 (fibronectin 1)
- GRB2 (growth factor receptor bound protein 2)
- GSK3B (glycogen synthase kinase 3 beta)
- HSP90AA1 (heat shock protein 90 alpha family class A member 1)
- HSP90AB1 (heat shock protein 90 alpha family class B member 1)
- HSPA5 (heat shock protein family A (Hsp70) member 5)
- ITGA4 (integrin subunit alpha 4)
- LILRB1 (leukocyte immunoglobulin like receptor B1)
- MEX3C (mex-3 RNA binding family member C)
- MSN (moesin)
- NPM1 (nucleophosmin 1)
- PDE4D (phosphodiesterase 4D)
- PFAS (phosphoribosylformylglycinamidine synthase)
- RAPH1 (Ras association (RalGDS/AF-6) and pleckstrin homology domains 1)
- SNRPE (small nuclear ribonucleoprotein polypeptide E)
- SRC (SRC proto-oncogene, non-receptor tyrosine kinase)
- SRPK2 (SRSF protein kinase 2)
- STAT1 (signal transducer and activator of transcription 1)
- STAT3 (signal transducer and activator of transcription 3)
- SUMO2 (small ubiquitin like modifier 2)
- TP53 (tumor protein p53)
- UBC (ubiquitin C)
- VARS1 (valyl-tRNA synthetase 1)
- VCAM1 (vascular cell adhesion molecule 1)
- WASF1 (WASP family member 1)
- YLPM1 (YLP motif containing 1)
